Organism: Homo sapiens
Source: Harmonizome dataset TISSUES Experimental Tissue Protein Expression Evidence Scores
Set type: tissue
Association: protein-tissue associations by integrating evidence from experimental studies
Measurement: association by data aggregation

Genes (1345):
DSP, NRIP1, HSPG2, PRSS1, FLNA, SPTBN2, EVC, FLNC, SPTB, GCC1, USH1C, COL6A3, MYH13, GCG, MYH2, MYH1, MYH6, MYH7, MYH8, FBL, CALM2, BTG1, RPL12, ENO1, CDC42EP4,
TIMP1, FTL, REG1A, REG1B, HLA-B, HLA-A, BEX3, TUBA1C, TUBA1B, ALDH3A1, EEF1A1, CCNI2, PAM, DCN, RFPL4A, CTRB1, YBX1, NCOA1, FBN3, NID1, HNRNPA1, TPI1, CTSB, CTSD, PNLIP,
NACA, CACTIN-AS1, CHCHD2, RPL7A, YWHAQ, PPIA, CPA1, CEL, GOLGB1, HLA-DQA1, XBP1, IGF2, SST, DYNLL1, COL1A2, RPL37A, FOS, SOD1, VWA1, SERPINA3, FOXRED2, RABAC1, RPS24, RPS20, TMSB4X,
VHL, PEBP1, OAZ1, EEF1G, EEF1D, RPL8, RPL9, RPL6, RPL4, RPL5, RPL3, RPL7, IGHG1, HSPA1A, RACK1, FTH1, DKK3, TUBB, GP2, PTTG1IP, B2M, PSAP, APP, IGFBP7, CLIC1,
H3-3B, H3-3A, LMNA, KRT7, KRT8, CLPS, CPE, KRT17, KRT19, KRT18, IGHV1-69, HSPB1, PEDS1, HDLBP, CELA2B, AGR2, MYL12A, DDX5, HLA-C, HLA-E, ACTB, JUN, UBB, UBC, PKM,
PPY, PTBP1, TIMM50, BTF3, HMGB1, COL12A1, ANXA2, PFN1, UCHL1, DEPP1, SPINT2, EEF1B2, SPARC, PRDX1, CTRB2, DZIP3, IGHA1, NUMA1, P4HB, IGLC1, MYL6, SURF4, YJU2B, ATP1A1, RAC1,
CAP1, HSP90B1, FN1, GNAS, EIF1, RPS3A, CPB1, CD63, SPP1, CD74, GAPDH, EIF4G2, TACC2, RPL23A, BSG, TSC22D1, NDUFA8, TGFBI, CCT7, PGAM1, HMGA1, SLC30A8, RPL13A, CHGB, RPLP2,
RPLP1, RPLP0, PSMC4, SQSTM1, TM4SF1, TM4SF4, SLC25A3, RTN4, CELA3B, CELA3A, PDIA3, ARPC1A, CLU, ACTG1, CTRC, NPM1, SCG5, SERP1, RPL41, BCAR1, CD99, CD9, ABCC8, CFL1, COX4I1,
HBA2, MICAL1, SNRPN, RPS11, RPS10, RPS17, RPS16, RPS15, RPS14, EIF4A1, EIF4A2, AMY1C, VIM, MEG3, COL1A1, ARF1, SMARCA5, HSP90AB1, OR4F3, MIR1244-1, RPL15, RPL10, RPL11, RPL13, RPL18,
SSBP1, IAPP, AMY2A, GSN, PABPC1, CELA2A, MGLL, PCSK1N, DLK1, RPS27A, LAMA2, HSP90AA1, HSPA8, TTR, RPN2, RPS4X, SLC25A6, RPS7, RPS6, RPS5, RPS3, RPS2, RPS9, RPS8, RPSA,
RPL28, RPL21, COL3A1, STMN3, ACTA2, PEA15, MGAT4B, TPT1, PNLIPRP1, APLP2, TBC1D3P2, HBG2, RPL10A, USP1, ALDOA, CALM1, DLGAP4, TAGLN, ATP5F1C, NPC2, PSMB4, BEX1, PHAX, SYT5, RPL18A,
PCSK2, SAMD4B, XRCC6, SPATA13, SPATA17, ACTN1, ACTN4, SERF2, TUBA1A, EEF1A2, CALR, PABIR3, PFN2, PPA1, TLE5, IFI30, CD24, LSM4, ERH, CTSA, UBA1, SYNGR2, USP11, SUPT5H, RHBDD2,
STRAP, YWHAH, YWHAB, YWHAE, PLD3, RPSA2, PPIB, ITGB1, RAN, SFRP2, EPCAM, MORF4, DDX24, MYADM, COMT, C2CD4B, RPS23, RPS21, RPS28, TMBIM6, TMBIM1, MRPS12, SSR2, SSR4, HM13,
CPA2, TMED4, TMED2, TMED9, HNRNPC, CD59, SERINC1, ERO1B, SCD, TMEM69, OARD1, ITM2B, PTGES3, NOP14, LCN2, EPRS1, ECH1, NOP53, LAPTM4A, PRSS3, S100A11, PSMD2, COL18A1, PLAU, GRINA,
LRPAP1, IGFBP3, TXNIP, MFGE8, H3-5, LDLR, ATP5F1A, KRT5, SPTBN1, CRABP2, PHC2, LGALS3BP, MRPL49, ACADVL, ATP5F1B, NHERF1, ITPRID2, TMEM59, PRPF6, PMEPA1, SYCN, TRIM28, PPDPF, NAP1L1, CANX,
TBCB, SKP1, SEC11C, ABCA12, TIMP3, TIMP2, SLC7A5, NRBP1, DDX39B, ETS2, JUP, LTAP1, TMX2, DAZAP2, ATP6V0C, LAMP1, NCAPH, NONO, EIF3C, CD81, PPL, TICAM2, NDUFAF3, TKT, NDFIP1,
CIB1, LY6G5B, CCNI, GSTP1, TGM2, EIF3H, EIF3K, EIF3L, EIF3B, EIF3F, RPL35A, PLA2G1B, GNB2, RAB7A, APLP1, ZFP36, SNX17, NEUROD1, CIRBP, MAFB, RBP4, G6PC2, RHOA, DHRSX, ECHS1,
SET, VKORC1, TMED10, MASTL, RNASE1, RNASE9, TOMM20, RPL37, RPL31, HACD3, NDUFB9, NDUFB8, PHB1, GAD2, C12orf43, GABARAP, MANF, HARBI1, ATP5MC3, ATP2A3, GRN, ATG4D, DPYSL3, HLA-DPA1, VCL,
VCP, UTRN, MYO1C, HLA-DRB1, STOML2, SLC44A4, HBB, NAPA, CDKN1C, CDKN1A, S100A6, LUM, MAGED1, PDE4DIP, DDOST, HMGN2, CRIP2, WWTR1, TPM3, TPM1, CCT6A, ZFAT, SLC3A2, EIF4G1, CD151,
KIF20B, RPL38, RPL32, RPL30, ATF4, GPI, DRP2, TSC22D3, CXCL8, EIF6, RBM6, MID1, CCT3, CCT5, ATP1B1, RPL27A, MED15, COPRS, LRPPRC, FDPS, CHGA, DRAP1, PNISR, CDC42, PAX6,
DDR1, HBA1, CCN2, MT-ATP8, PSMC2, PHB2, LUC7L3, NF1, LASP1, TPD52, PCBD1, MDH2, MDH1, AKT1, SERPINE1, PDLIM1, CAPNS1, PDIA6, TXNDC5, SPINK1, JUNB, H1-10, LMAN2, IFITM3, CTRL,
PROKR1, MAPRE3, SEPTIN9, SARAF, INTS15, PLEC, LDHA, LDHB, SERPINH1, COL4A2, ATP6V0E1, UQCRC2, TMEM14C, TUFM, SRSF3, NUCLEOLIN, GUK1, ARHGDIB, ARHGDIA, SHC1, RPL36A, KLK1, NDUFS3, CLTC, SNRPB,
SPSB3, RPS13, RPS19, RPS18, RRAGC, PTPRU, RAB11A, CLDN3, CLDN4, IRF7, AP2M1, LRP10, CSDE1, ARF4, CD44, CD46, PAK4, APMAP, TMEM230, SUMO2, MIB2, GLS, HLA-DRA, PRKCA, RPL14,
RPL17, RPL19, MORF4L2, CFC1B, LCTL, MIF, AMY2B, PCBP1, C1QL3, NDUFAB1, MYOF, TAGLN2, IDS, RRBP1, MRPL38, SRP9, SRPRA, NGRN, ARPC3, DDX17, COPA, SFPQ, CST3, ATP6V1G1, OSTC,
LAMA1, LAMA5, DYNLRB1, PAF1, LY6E, CFC1, SERPINA1, CYC1, HSPA5, HNRNPDL, ZNF600, SLC25A5, RPL29, RPL24, RPL26, RPL22, NEURL1, CEACAM6, TSEN2, AMY1A, DUSP1, SEMA4B, SEMA4F, CADM1, CD300LF,
CAPN2, FKBP4, FKBP8, GPX3, GPX4, EIF4H, EIF4B, BGN, SNHG32, CAVIN1, ITGA3, ERGIC3, CALM3, MYDGF, MPDU1, PDK4, DDIT4, GOLGA8A, BTG2, PSMB7, PSMB5, PSMB1, VPS13C, SELENOF, CHMP4B,
MTCH1, NBL1, MCL1, ODC1, FKBP11, BCLAF1, GHITM, FKBP1A, RPL17P9, MAP1B, VGF, UFD1, ILF3, PPT1, ADAM15, PCSK1, PLTP, VPS28, MGP, NUCKS1, XRCC5, BACC1, SERPINB6, KLHDC3, RASA3,
ABLIM2, GDI1, MPC2, RBPJL, PDXK, ADIPOR1, TPD52L2, EEIG1, NPLOC4, SSBP4, ANAPC7, PSMD13, PSMD12, SHISAL2B, NFYC, GPHA2, RGS5, RGS2, MARCHF10, SMARCC2, YBX3, STIP1, NCOA4, UBA52, HNRNPA3,
HSPD1, CTSK, CTSS, GLUL, INSM1, ACOT13, UBAC2, SI, NUDC, SIGLEC14, ACSBG1, SMIM19, PPIE, EPHA2, TF, RWDD2B, SLC4A4, SLC4A2, DCTN2, MXRA7, ITGB4, ITGB6, HNRNPL, SNRNP200, GADD45G,
HERC2, MAP7, MAP4, SERPINI2, AARS1, AQP12B, AQP12A, TUG1, UBTF, HDGF, DIPK1B, COPS6, COPS5, FDFT1, EGR1, EIF1B, COL6A1, COL6A2, TCEAL9, KLK10, RTRAF, P2RX5, HSPBP1, FBH1, PDAP1,
OCIAD1, KIAA0753, KRT6A, AKR1B1, ZNF148, SOD2, CUZD1, COX6C, NUPR1, RPS26, RPS27, RPS25, RPS29, SEL1L, CIAO2B, WDR1, ATP6V1E1, KRTCAP2, PRMT2, PFKP, PGK1, OXA1L, CHURC1, CKAP2, CKAP4,
OS9, TMEM50A, TMED3, HNRNPU, HNRNPK, HNRNPM, HNRNPF, HIPK2, EEA1, EWSR1, DCAF7, ELAPOR1, ACO2, ITM2A, CAMK2B, WDR45, MKRN1, KLF6, KLF2, VPS29, CEP15, EDF1, LEPROT, DGCR2, NAA20,
QDPR, HSPA1B, CNOT12, LAPTM4B, MAT2A, KNL1, AQP3, AQP8, POM121, IGHV3-48, SLCO2A1, PIH1D1, S100A10, SYNE2, SV2A, PSMD8, PSMD6, HDAC1, HDAC2, CTNNA1, CTNNA3, MAN1A1, NMT1, UBE2L3, PLAT,
ZC3H18, DHX9, SMAD3, IGFBP2, IGFBP4, IGFBP5, SBDS, BRD2, SRRM2, KCNK3, OGDH, CSNK1A1, TFG, LLGL2, MARCKS, H2AX, MACROH2A1, UBE2D3, APOH, MBOAT7, ECE1, LMNB2, LMNB1, MRPS22, SVIP,
ATP5PO, ME2, ATP5F1E, TMEM259, CMTM2, ALDH1L2, ALDH1L1, FUS, CYBA, PBXIP1, PSMA3, PDCD4, ARFGEF2, ARFGEF3, KARS1, VAPA, PRPF8, C1orf122, TMSB10, AGRN, MYL12B, AK2, SEC11A, ERP27, ERP29,
COCH, DDX1, SLC7A2, DLG3, FUT8, SFN, MT1X, MT1G, MT1A, CERCAM, NAE1, IRF2BP2, WARS1, NPAS2, FSTL1, SEZ6L2, H3-4, COL5A1, LAMP2, NAT14, ASAH1, PARP1, EIF3D, EIF3G, ARL6IP5,
ARL6IP4, ARL6IP1, ABCD1, CFAP298, GPNMB, PSMA2, PSMA7, AGPAT2, EIF3CL, CAPZB, AHSA1, TGM5, EIF3E, DNAJB1, DNAJB6, GRSF1, NENF, SAE1, TMSB15A, ANXA5, ANXA4, ANXA7, PMS2, FAF2, GCN1,
BCAP31, PXN, ZFYVE19, THY1, TARDBP, GATM, GATC, EGLN2, GNB1, CALD1, RARRES2, PRELID1, PPP6R2, PPP6R1, FLNB, HNRNPH1, HNRNPUL1, PAIP2, DCAF12, ANPEP, EI24, ZNF395, CRELD2, ARL4C, KIF1A,
COPB1, COPB2, TMEM87A, PSAT1, ZFC3H1, HAX1, APOA5, PRDX5, PRDX4, PRDX3, PRDX2, CSTB, IFI27, SEC16A, ALDH1A1, FXYD2, RBP1, CHTF8, SELENOH, RHOB, TMEM184B, MICB, ENG, PRSS23, SRPRB,
CTDNEP1, TLN1, RNASEK, CCDC82, COTL1, BOLA2, SH3GL1, UGGT1, UPP1, NPDC1, ADCYAP1, HIC1, CIZ1, MAP2K2, ATP5MC2, CAND2, CAND1, ATP2A2, FBXL16, MYO1D, LGALS3, LGALS2, CHD5, ZFP36L2, IL6ST,
SBF1, YIF1A, UBE2I, C1S, C1R, GDE1, TUSC3, GNG10, RUVBL2, ENSA, CCDC39, PLK2, CWC15, MAGED2, TRIM41, PFDN5, HMGN1, FAM89B, PLP2, MDM2, SERPINF1, SREBF2, SREBF1, EVL, GANAB,
RAB2A, RAB21, PPP2R3C, TPM2, YKT6, PERP, FSCN1, VARS1, RDH11, RPL39, RPL36, RPL34, RPL35, PLPP3, SDF4, INS, BHLHE40, SLC2A11, PARM1, HERPUD1, DNTTIP2, PPP1R8, POSTN, FGFR1, NDUFA5,
EIF5, SDCBP, MARCKSL1, EBNA1BP2, SLC39A1, MTHFD1L, SCAF8, RBM5, RBM4, HEXA, ALYREF, SEC13, CORO1A, WASF2, YWHAZ, FLII, PLXNB2, SNAP25, CCT2, ASPH, LDLRAP1, TNIP1, SNX3, SNX1, SEC61B,
SELENOW, MLEC, HLA-DPB1, HEXIM1, DNALI1, NOL7, EPHX1, IL17RC, MUC5B, NCOR2, NUP210L, HADHA, LRRC59, FAM3A, AADACL2, MARCHF6, CCL2, PDZD9, PPP1R1A, AZGP1, SCARB2, RNPS1, PZP, LAMC2, EMC10,
AKT2, AKT3, DPEP1, IRAK1, SERPINE2, C11orf58, RTN3, BACE1, PKP3, BUD23, RAMAC, RAB18, RAB14, RAB1A, RAB1B, TMEM248, TMEM245, NBEA, NECTIN2, PDIA4, PDIA2, CD164, MUC1, FGL1, CROCC,
GCDH, H2AC12, RHOF, DDB1, IMPA2, MTDH, EPAS1, CHAMP1, RPS15A, QARS, RNH1, SCG3, SCG2, BYSL, SQOR, SCGN, NAB1, NAB2, AKAP13, IMPDH2, JTB, MAPRE1, SEPTIN7, SEPTIN2, ST14,
ALB, NFE2L2, NFE2L1, GOLGA4, TRAP1, ELF3, PLEKHG2, COL4A1, UQCRC1, TMEM147, NDRG1, SRSF5, SRSF6, SRSF2, EIF2AK1, PIGT, PUF60, SAP18, TALDO1, AKAP7, AKAP1, GOSR1, ATP6V1B2, ATP5MG, SZRD1,
CLTA, CPNE1, SNRPC, REG3A, HINT1, EEF2, MTHFD1, ATP6AP1, TENT4A, CAPN10, COX7C, NKX2-2, GNAI2, RPS12, RRAGA, PTPRN, MAP1LC3B, LTBP4, REXO2, VIP, IRF1, PARK7, FOSL1, RHOBTB3, DAP,
BBS1, NIPA2, PPP4C, ARF3, SUB1, ARGLU1, CKB, ARHGAP1, ANXA11, TMSB4XP8, PTP4A2, PA2G4, POLR2E, WASHC1, RPS26P6, TMCO1, NT5C3A, STXBP5, CDK4, CDK9, RER1, ILK, TBL1XR1, SAT1, DTX3,
CENPB, PLEKHA7, UBXN4, ADGRG1, ECI1, ERRFI1, TPTE, GDF15, PPP2R1A, SF3A1, A2M, FAU, HNRNPA2B1, CHTOP, PCBP2, C1QL1, CREB3L1, PRR13, CNOT2, STK25, DVL1, PSME1, FURIN, CLSTN1, PABPC4,
PTPRN2, POLD1, ID1, SERBP1, CYB5A, RSL24D1, POR, PPM1G, C3, CS, NFKBIA, PPP1CA, ZYX, NUCB2, PPP2CA, ARPC2, CDC50A, IGF1R, COPE, ERLEC1, PNPLA2, NPIPB3, COX8A, TNPO1, RCC1L,
ARL8B, CSF3, PCCA, GPX1, HADH, CCND1, CCND3, MDK, NDUFV1, CCN1, SRP72, SERPING1, TSPAN7, RASD1, THBS2, THBS3, DSTN, SCP2, RAB3B, HSPA9, GC, DAP3, SHROOM3, RPN1, ASB9,
SEPHS2, PRELID3B, VASP, SLC25A1, FSAF1, USP48, VDAC2, RPL27, RPL23, SLC1A5, NOMO2, SF3B1, SF3B2, MCRIP2, ADD3, DPP9, DPP6, STMN1, ELOVL1, TMEM106C, PDS5B, SPCS1, SPCS2, BZW1, MYH9,
SUGT1, AHCYL1, CAPN1, ZNF525, C1GALT1, PARVB, TUBGCP2, YIPF3, SND1, BLCAP, MYO5B, STAT3, ALDOB, GIPC1, ATRN, SELENOK, LONP1, RBFOX2, OLFM4, REG3G

Set: pancreas
A large lobulated gland of vertebrates that secretes digestive enzymes and the hormones insulin and glucagon. (BRENDA Tissue and Enzyme Source Ontology, BTO_0000988)
